Organism: Homo sapiens
Source: Harmonizome dataset GO Biological Process Annotations 2015
Set type: biological process

Genes (1468):
HEPACAM, SEC61B, PLOD3, FIS1, CACNB1, CD36, DRD1, FERMT2, SNF8, RAB35, LILRB1, EXOC6B, SNX11, FFAR1, RBSN, TSC2, BCL3, SHANK3, NUP210, SYNGR2, SLC7A6OS, ABCA12, CALCR, DYNLT1, SNX33,
SERP1, USE1, ATP1B1, DRD2, RAB11B, CHMP1A, SRP9, PRICKLE1, GDAP1, AKT1, RAB42, STEAP3, AGAP2, AKAP3, ATP6V0A4, SEC23IP, CROCC, CRACR2B, CENPF, MCOLN1, RPN1, BBS7, KNL1, SEC31B, AHCYL1,
PIKFYVE, ATP6V0E2, IPO5, FKBP4, LAMTOR3, RPLP1, CLIP1, ATP6V0D1, RPN2, ATP10B, STXBP5, RGPD4, WASHC1, RPL13, NMD3, JAKMIP1, RPS6, GPR158, SNX19, CALCRL, CACNA1C, RPS13, ARFGEF1, NUP43, NOP58,
TERF2, MIA3, RTP3, ARL3, VPS36, RGPD2, RAB3B, CTNNA1, RB1, SCRIB, ADAMTS9, RPH3A, TNPO1, BTN3A1, AP3B1, SNX31, PEX26, DENND1A, IPO13, RAMP3, DERL2, TIMM17A, VPS45, SNX13, COX18,
ATP6AP1, DHCR24, BBS9, PDE2A, SNX27, GATA3, CACNA1A, ACD, TOMM22, FBXO7, RPL21, RPS21, MYO1C, RPL30, AP1B1, ZFAND2B, CELSR1, DUSP16, RPL32, EXOC6, PLRG1, TOPORS, BCAP29, PDZD11, KIF13B,
STX11, RGPD8, VIPAS39, NFASC, GOLGA4, RPL23, NUP37, RAB26, AKAP10, TIMM22, RPL41, RPL31, PIGR, ZBTB16, VPS26A, ZFYVE27, TNKS2, RAB4B, BBIP1, RAMP1, EXOC3L4, MVP, AIP, AP2B1, GRPEL1,
YWHAG, CHAMP1, ARF6, HTT, AGAP3, ANK2, ECT2, VPS26C, RPL23A, VPS13A, SEC11C, VTCN1, POLA2, HSPG2, BBS2, TRNT1, ACAP1, MAP7, PITPNM1, GPM6B, PEX12, IPO4, RAB11A, ARMCX3, SRPRB,
TIMM44, ITGAL, STX19, TNIK, TNS4, DDOST, CUTA, CD24, AP3M1, MLC1, MLPH, ARRB1, PPT1, RAB34, DLG1, TIMM50, CHMP1B, DAG1, PACS1, PRKCB, SEC24A, SNX8, RRBP1, TBC1D17, MACF1,
RAB2B, PLK1, NUP214, ID1, SNCG, SRPRA, YKT6, COPB1, RFTN1, EYA1, CHP2, CHMP5, C2CD3, GCC2, ADORA1, COPG1, AP3S1, LCA5, ARF1, GRIK5, TRAPPC8, ZDHHC23, SSR4, EXOC8, RAB30,
RPS17, TSNARE1, HPS1, DDX42, DVL1, VPS33B, GFY, RNF19B, TOMM70, SPCS3, SIN3A, HES1, EIF2D, COG2, SPCS1, RPS14, WASHC5, VLDLR, IFNG, RAB39A, RPL37A, TIMM8B, RPS3A, RRAGB, ITGB1,
TTC8, AP3B2, SSR2, KPNA5, RANBP3, CBY1, AGRN, NR0B1, WASHC2A, ZFYVE9, ZFYVE16, SFT2D3, MPP7, RPL5, WASHC3, WIPI1, RAB24, BBS4, USP4, TLR2, PICK1, RANBP17, IPO11, KRT18, CALR,
PLEKHF1, RANGRF, ZDHHC18, MAPK1, RAB15, DLG3, COPZ1, RPS29, COL1A1, ERCC3, FCN1, NKD2, BUB1B, STAP1, RPLP2, NUP50, GGA2, RHBDF1, PAM16, EGR2, GOLGA1, RAB13, CLTA, GOLPH3, HEY2,
SYNGAP1, SPCS2, RPL29, RPS15A, STX8, SNAP91, MLH3, MYO5B, STX18, PES1, ASIC2, SYTL4, RPL36A, KATNB1, PEX19, SEC22A, NRXN1, TSNAX, HOOK2, STRADA, BANP, DNAJC14, SIX4, SH3BP4, COPG2,
BIN3, NGFR, SEC22C, BLOC1S3, VPS35L, NLRP3, RDX, STYX, HGS, LMF1, SRP54, NUP93, PDCD6IP, SEC62, SNX9, SDCBP, UBAP1, TF, WIPI2, CCT6B, LRRC4, NCF1, KIF17, COG3, STXBP5L,
RAB43, TOR1AIP2, BMP4, COPE, SRP72, VPS13B, ERBIN, TCIRG1, EXOC2, SCFD2, SNX21, HSPA4, ARFGAP3, CADM3, RASSF9, TOM1L1, CNTLN, NOD2, RABIF, RAB27A, NEDD8, CTDNEP1, TOMM6, TSG101, IFT56,
NECAP1, ZDHHC17, CRB3, TOMM34, RPS2, DERL1, ATP6V1E1, LMNA, JAK3, CLIC5, ATP6V0A1, PACSIN1, NECAP2, NAPG, MVB12A, TSPO, RPL7, TGFBRAP1, HTR2A, RAB39B, RPL14, VPS39, ULK1, MAGI2, DMBT1,
STX7, BMP7, WDR19, FRAS1, STXBP4, RELN, IFT27, BBS1, SPO11, RILPL2, TNKS, RPL34, NRXN2, LCP2, SFT2D2, XPOT, VPS37C, DNM2, VAMP7, DMD, PEX5, STIL, GOLT1B, NUP188, NFKBIA,
RAB5B, SRP68, TCP1, NLGN2, MON2, ATP6V1G1, GRIN2A, COG1, NUP62CL, KLHL21, SYS1, MECP2, CBLB, PALS1, GDI2, MAL, UBE2Q1, APOE, EXOC5, UBAC2, GABARAP, APBA1, PLEK, KLRF2, RBPJ,
RAB41, BCL6, SCAMP3, TRAF3IP2, HSP90B1, ARFGAP2, GORASP1, GAS6, SNX22, RAB3D, SLC15A3, TAMALIN, CCR7, WASHC4, VPS54, RAB5A, STX2, ATP1B3, STXBP2, CDAN1, RAB17, RAD21, RPS3, IPO8, TLK1,
HDAC6, RPS24, ATP6V1G2, TRAM1, YWHAB, WNK4, JSRP1, NRP1, RPS9, ATG4C, BLOC1S6, RPL3, OR1D2, RBM22, PCLO, RPS16, AKT2, MCM3AP, PDIA3, COPB2, NAPB, GGA1, ERC1, GNGT1, NXT1,
RPL38, RABEP1, PPIL2, ARL6IP1, CSE1L, RPL11, FCHO2, CYB5R4, LMAN2, RAB8A, AAAS, CEP68, HPS6, CCHCR1, SYNE2, MESD, TOR1AIP1, BSG, MAPK8IP3, SNX17, GDI1, STX10, RAB3IP, EHD3, HOMER3,
DLG5, STX16, TERF2IP, MARVELD3, DUOXA2, MTX2, RTP4, LONP2, EPS15, ABRA, RABL2B, ALS2, NIPBL, ADIPOQ, LMTK2, RPL28, CXCL10, WNT11, ANK3, IFT20, ANGPT1, VPS53, PMPCA, CHM, SNX24,
LAMTOR4, POM121, DLG2, CDK5, P2RY1, SPDL1, AP3D1, MYL12A, SNAP23, CAPN3, CANX, SLC15A2, RPL18A, SORL1, MRAP, KDELR3, ETV5, TAOK2, SLC15A4, PSEN1, RPS15, SLU7, SEC16A, GBF1, CCL19,
MT3, EXOC7, RABEP2, RAB32, MTX1, DUOXA1, TMEM33, AP3S2, ATP6V1H, MICALL1, ATG9A, RIMS2, RAPGEF2, KIFAP3, CPLX3, RER1, TIMM13, RPL10A, MZT1, RPL26, NHERF1, GRIP1, RANBP6, BET1, YIPF5,
RAB1A, SCG2, CDH1, VPS37B, ARL1, HOMER1, EHD2, CHMP4C, KDELR2, AP1M2, PTTG1IP, ATG4D, CCDC91, NUP42, NCKAP1, TXNIP, TMED3, LAMTOR1, DMTN, DNAJC27, RRAGC, WNT7A, AKAP6, ACAP2, SDAD1,
NUP54, STXBP1, IST1, DNMT3B, PDX1, PTPRK, VPS51, SHH, TACR2, SLC15A5, UEVLD, VAMP4, MPP4, NASP, AP1M1, STX1A, RUFY1, NUP62, NOTCH2, SPTBN1, CPE, AP5M1, EIF5A2, PAFAH1B1, NPM1,
RHOB, AGAP1, FGF10, SNX5, CHMP4B, SNX2, CHMP6, PAN3, NPHP1, TMED10, AP2S1, NBEA, TOM1, FYB1, RERE, PGAP2, PLEKHF2, PPID, RHBDF2, WNT3A, ANKRD50, TMED4, LRP1, XPO7, SEC16B,
TIMM10, TGFB3, RPS12, NEUROD1, SHROOM3, PIK3R2, ARL6, SLC25A6, RPL13A, PARP3, RPL39, PCSK5, SUMO3, CADPS, SH3PXD2B, LIN7B, NUP35, RAB5C, DNAJA3, ZW10, RPS20, NUP85, CPLX1, ATP6V0E1, PTCH1,
COPA, RPSA, CHMP4A, HAP1, AHI1, NACAD, MACIR, GIPC1, AP4B1, VCL, PGAP1, CNTNAP2, LRRK2, DPP10, MYADM, CEP72, FCER1G, COMMD1, MSR1, SCAMP5, RPS19, ARFIP1, SLC9A2, DOP1A, EGF,
LAMTOR5, RPL3L, TOMM40L, ZG16, BLZF1, PEX16, RABL3, OSBPL8, RPL8, GRIN2C, GPR119, RP2, UBA52, NAGPA, DIAPH1, EXOC1, CHCHD4, APOB, NRCAM, RAB3C, TIMM21, CAV1, SHANK1, SNX12, AHCTF1,
CD40LG, AZGP1, KPNA7, ATP6V1D, RABGEF1, CD63, XBP1, KIF13A, CEP83, MAPRE1, VPS37D, CTTN, RAMP2, SNX1, TIMM8A, SNX32, CEP250, PRKG2, HCN1, RAB37, COPZ2, NETO1, FRMD6, RPL4, TRIM27,
SEC13, ARF5, AP1G2, HPS4, KIF18A, LMAN1, DPP6, TOM1L2, ZFAND6, DVL2, OBSL1, GFER, XPO1, BIRC5, SQSTM1, PRPF19, SSR3, HIKESHI, VPS18, TBC1D32, GGN, MARCHF5, PPP1R15A, CNTN2, ARHGEF2,
NUP107, VAMP2, CLTB, AP1S3, SEC11A, GGA3, PAX6, CLU, FKBP1B, FBLN5, TRPS1, SCAMP2, CBLN4, SNUPN, SNX15, FMN2, RILP, RAB11FIP2, TRAM1L1, RPL6, LRP4, LEP, PKDCC, CCDC22, SNX10,
RPL18, TRIP11, TMED1, KPNA6, RAB8B, LIN7A, AP4M1, RAB40AL, SPIRE2, IFT140, CCDC93, MTBP, NOTCH1, VPS33A, ATP6V0B, MID1, PEX3, STAM, PTPN23, SIX2, LRP1B, NDC1, INTS13, CHI3L1, HDGFL1,
CORO1B, CAV3, MTM1, GUK1, COG8, BTN3A2, TOMM5, RAB7B, AGT, RAC1, NXT2, TMED9, VPS16, VPS26B, RPL15, ALS2CL, SNAPIN, MCFD2, VPS29, RABL2A, REEP2, NLRP5, PTPRN, RPH3AL, NSF,
DNAJA1, SVBP, VCP, VPS28, CD74, S100A12, WASL, PPY, RPS18, SYTL1, CHMP2A, PAF1, AMN, CD81, PIP5K1A, RPS28, KATNA1, ATP6V1B2, RPL24, PRKN, DDX19B, TMED2, RAN, AJUBA, PEX2,
TNFAIP2, DOC2B, ABCA1, AXIN2, ITGA4, PACSIN2, ZDHHC3, HERC2, IRS1, SNX16, GABARAPL2, PPP1R10, ARF4, VAMP3, ZDHHC22, UGT8, CNEP1R1, NME7, PADI6, APOC3, RPL9, PEX1, PSEN2, CUBN, RAB36,
OPTN, JAGN1, KCNIP3, AP2M1, RAB6B, SCN3B, RPS27A, SEC24B, UNC50, IPO7, AP3M2, FAM3B, LIN7C, CHMP2B, RPL12, STON2, SEC31A, CLTCL1, SEC61G, DNAJC15, SAR1B, MCL1, KDELR1, PRAF2, RPGR,
VPS4A, LACRT, TAP1, FOXP1, MYRIP, FUZ, IL1RN, SLC30A8, IFT22, VPS25, GOLGA7, ATG3, PML, YWHAH, TNPO3, RPL7A, TMED5, SEC22B, CFL1, SENP2, RPS25, RPL36, ATP6V1B1, TOMM7, TESC,
STAT3, STX1B, XPO4, TCF7L2, ATP6V1F, LATS2, F2R, AKR1C3, RAB40A, RAPGEF4, AIM2, AP1G1, KIF5A, RAB11FIP1, STXBP3, TNFSF13B, RAP1A, WDR45, DENND2A, CADPS2, PAK1, CHML, ABL2, PARD3, PEX7,
SRP19, WFS1, AP1S2, DSP, EXOC4, HHEX, RANBP2, RAB1B, SLC18A2, RPLP0, RAB38, PREB, WNT5A, HASPIN, KIF5C, PHAX, AKAIN1, PEX6, SYNDIG1, TOMM20L, TIMM9, VPS13D, RFFL, ITGB1BP1, RAB22A,
SYTL2, RAB14, DAB2, RINL, AURKB, ENTR1, SURF4, SEC24C, VPS11, OGA, CDC50A, GCKR, KPNA1, RPS11, GPHN, VTA1, XPO6, ATG16L2, SEC61A1, ANKRD27, MYO5A, RAB3GAP2, LYN, MYO6, APBA2,
GOSR1, PMPCB, MADCAM1, C2CD5, PIGW, AP1S1, TINF2, RAB11FIP5, TMEM115, EIF2AK3, OLFM2, SPIRE1, RAB33B, PIK3R4, TRIM3, MSX1, PNP, MYO7A, RAB29, STX17, SNX6, PTPRU, MFF, TMCO6, UNC119,
DENND1B, IFIT1, VIP, GPAM, VPS37A, RPL22, ATP6V0C, ZP3, GOSR2, CEP57, RPS27, SEC63, STK11IP, AKAP12, VTI1A, AFTPH, RAB23, COLQ, ITGB2, VAMP8, RPS4Y1, SEC23B, AP4E1, SAMM50, ASPSCR1,
DOP1B, PRKCI, RPS10, SYK, IFT88, BET1L, SCG5, RPS23, RTN2, MDM2, MX2, POU2F2, HOOK1, RPS5, KLC1, CSRP3, MRAP2, ATG7, SSNA1, WASHC2C, VPS4B, KCNIP4, VPS35, MID2, SNX30,
ANXA2, NACA2, INPP5K, CTSA, SCAMP1, RILPL1, PACS2, SYTL5, RGPD1, SMAD2, PDCD6, GCC1, VANGL2, ATP6V0A2, RPL26L1, BMAL1, TRAM2, NUP88, STX5, AP2A1, ARFGAP1, EXOC3, EXOC3L1, TNPO2, AKAP4,
OPRD1, DGKD, IFT25, EIF4ENIF1, GNPTAB, ATP6V1G3, ERP29, JUN, MS4A2, RAB27B, BAG4, STX4, KCNE2, NACC2, SNX14, PLEKHA8, NLGN1, ICMT, TP53, TRAK1, BICD1, SCAMP4, SIX1, RAB3IL1, CD3G,
SUMO1, ATP6V1A, AKTIP, PPP3CA, SIX3, SMAD7, TOMM20, RPL27, BECN1, REP15, DNM1L, UNC119B, SNX3, RAB25, KPNB1, KIF20A, USO1, SCFD1, RPAIN, DENND4C, TEX15, GRPEL2, MAFA, HSP90AA1, RAB20,
COG5, APPBP2, DLG4, MTCH2, VPS52, SEC24D, TREM1, NLRC4, SHROOM2, IPO9, SEC23A, RAB12, PPARG, DYNC2H1, TTC21B, UNC93B1, OS9, RAB33A, VPS41, DRC4, MVB12B, AP5S1, DNAJC13, AKAP5, DDX19A,
RPS4X, MAPK9, EHD1, RHOD, RAB7A, GOLT1A, SNX18, RAPGEF6, TOR1A, ATP6V1C2, RAB9B, CEP290, ARL4D, FGF7, BTF3, AP2A2, SCARB2, ANXA1, SNAP29, JAK2, CLTC, RAB2A, LRRTM1, TOMM40, GRIK2,
NUP160, RPL19, PEX5L, SPRN, CDC37, RPS7, ANK1, VTI1B, RAB4A, AMOT, NECAB3, MUSK, TGFB1, ITGB7, VAPA, NEDD4, TBC1D5, ARFRP1, ATP6V1C1, SYNGR1, MTX3, CHMP7, VGF, MAMDC4, TOB1,
COG4, ARCN1, ABCB9, SMURF1, CLIP3, EIF5A, CNTNAP1, OBSCN, WAPL, COG7, RGPD3, TIMM23, CTNNB1, SPATA7, ATG4B, ZMAT3, GPIHBP1, YWHAE, SERP2, ATP6V0D2, RAB3A, KPNA2, RRAGD, NUP133, LMAN2L,
RAB9A, EMP2, APOBEC1, KLHL20, SMO, NAPA, ARHGAP33, RAB6A, FGF9, LRRTM4, RPL35, SFT2D1, LTBP2, ESCO2, SIL1, AP1AR, GRID2, SRP14, PIK3R1, COG6, SNX4, SEC61A2, RASEF, ACTN4, SYTL3,
PEX14, TIMM10B, CBLN1, SYNRG, NUBP1, RAB21, SLC15A1, ARFGEF2, RCC2, ABCA7, RAP2A, PDIA4, ADRB1, NOX5, CENPA, GAL, ENY2, RRAGA, PKD1, HID1, TOLLIP, RAB10, LSG1, CNGB1, SLC11A1,
DNAJC19, RPL37, RIMS1, PCM1, EXOC3L2, GLE1, SERAC1, DNLZ, PALM, BID, YWHAZ, SELENBP1, SAR1A, ZP2, ATP10A, ABCG1, APBA3, FGF13, MFN2, CAMK2G, HSPA9, NUP155, RAB18, POFUT3, NUP153,
STRADB, ARRB2, TUB, LAMTOR2, TFRC, ID4, DISC1, SNX20, CPLANE2, S100A13, KPNA4, MTERF4, LYST, ATG10, CDC42, FLNA, AP4S1, ATP10D, SNX25, XPO5, ATP6V1E2, CEP41, CDK1, SEH1L, AP5Z1,
FHIP1B, STX6, TRAK2, CRIPT, MYH9, YIF1A, RAB19, CHP1, BCAP31, SSR1, LAX1, PRKCZ, GSK3B, RPS8, ACVR2B, STX12, NUP58, KPNA3, ING1, AAGAB, NUTF2, MGARP, GOPC, STX3, PEX10,
SNX7, TPR, RPL10, YWHAQ, SELENOS, AURKA, RAB40B, RAB40C, EIF5AL1, TGFB2, F2RL1, PYGO1, RPL35A, ARF3, ATG4A, AP5B1, RAB6C, PHIP, STAM2, RAPSN, LRSAM1, NDUFA13, TIMM17B, ATG16L1, TAP2,
RPL27A, EZH2, RINT1, RAB31, MC4R, TNF, ILDR2, BBS5, WDR45B, PAQR3, DOK7, VAMP5, NCKIPSD, EPB41L3, VPS13C, IFT122, HOOK3, HNF1B

Set: protein localization
Any process in which a protein is transported to, or maintained in, a specific location. (Gene Ontology, GO_0008104)
Link: http://amigo.geneontology.org/amigo/term/GO:0008104
